Organism: Gallus gallus
Source: Gene Ontology annotations
Aspect: molecular function
Evidence codes: IEA electronic annotation

Genes annotated directly: enables, IEA (43):
CHRNA1, CHRNA10, CHRNA2, CHRNA3, CHRNA4, CHRNA5, CHRNA6, CHRNA7, CHRNA8, CHRNA9, CHRNB1, CHRNB2, CHRNB3, CHRNB4, CHRND, CHRNG, GABRA1, GABRA2, GABRA3, GABRA4, GABRA5, GABRA6, GABRB2, GABRB3, GABRD,
GABRE, GABRG1, GABRG2, GABRG3, GABRP, GABRQ, GABRR1, GABRR2, GABRR3, GLRA1, GLRA2, GLRA3, GLRA4, GLRB, HTR3A, HTR3AL, LOC428967, TRPV1

Further genes annotated to more specific terms (22):
GRIA4 GRIN1 GRIN3A KBP GRID2 GRIN2B P2RX5 GRIK3 GRIN3B P2RX2 P2RX6 GRIA3 GRIN2C P2RX3 GRIA1 P2RX7 GRIK1 GRIA2 P2RX1 GRIK4 GRIN2A P2RX4

GO term: extracellular ligand-gated monoatomic ion channel activity
Enables the transmembrane transfer of an ion by a channel that opens when a specific extracellular ligand has been bound by the channel complex or one of its constituent parts.
Identifier: GO:0005230
Parent terms: is a ligand-gated monoatomic ion channel activity
Child terms with annotated genes: excitatory extracellular ligand-gated monoatomic ion channel activity (28); inhibitory extracellular ligand-gated monoatomic ion channel activity (4); transmitter-gated monoatomic ion channel activity (53)
